# actin filament polymerization

Organism: Gallus gallus
Source: Gene Ontology annotations
Aspect: biological process
Evidence codes: IBA biological aspect of ancestor; IEA electronic annotation; IMP mutant phenotype; ISS sequence or structural similarity

Assembly of actin filaments by the addition of actin monomers to a filament.

Genes annotated directly (3):
- ARPC2 (actin related protein 2/3 complex subunit 2): involved in, IEA; IBA
- LMOD2 (leiomodin 2): involved in, IMP PMID:20736303; IEA
- VIL1 (villin 1): involved in, IEA; ISS

Genes annotated directly: involved in, IBA; IEA (5):
- CATIP (ciliogenesis associated TTC17 interacting protein)
- COBL (cordon-bleu WH2 repeat protein)
- DIAPH3 (diaphanous related formin 3)
- FAM107A (family with sequence similarity 107 member A)
- TTC17 (tetratricopeptide repeat domain 17)

Genes annotated directly: involved in, IBA (4):
WASHC5, DIAPH2, FHDC1, CCDC53

Genes annotated directly: involved in, IEA (4):
ARPC4, CORO7, GSN, MICALL2

Identifier: GO:0030041
Synonyms: actin polymerization
Parent terms: is a actin polymerization or depolymerization; is a protein polymerization
